Set: increased thyroxine level
Species: Mus musculus (genes given as human orthologs)
Database: Harmonizome dataset MPO Gene-Phenotype Associations
Description: greater than the normal concentration of the major hormone derived from the thyroid gland; it normally affects cellular metabolism (Mammalian Phenotype Ontology, MP_0005470)
Link: http://www.informatics.jax.org/searches/Phat.cgi?id=MP:0005470
Set type: phenotype
Association: gene-phenotype associations from phenotyping studies of knockout mice
Measurement: association by various assays depending on phenotype

Genes (7):
AGRP, DIO1, DIO2, GPD2, NCOA1, THRA, THRB
